# lysosomal

Organism: Homo sapiens
Source: Harmonizome dataset GeneRIF Biological Term Annotations
Set type: biological term
Association: gene-biological term associations from literature-supported statements describing functions of genes
Measurement: association by literature curation

Genes (274):
BCL2L1, LAG3, FASLG, CD247, MFSD8, HAVCR1, LRRK2, PLEKHF2, LMBRD1, CTSD, GBF1, PSAP, LIPA, LGALS8, FAS, BAMBI, PPT1, TLR3, GNPTG, NAGPA, GUSB, GBP2, EIF2AK3, JUN, NEU4,
CHUK, UTRN, CSF3R, BMPR2, LAMP1, RHOH, TGM2, CFTR, SNX27, ARHGEF26, EGF, CYP2E1, RRAGB, S100A9, ACP2, BST2, CTSL, BNIP3, VPS4A, AKT1, PSIP1, CLN6, GAK, BCL2, NSFL1C,
GBA1, FLNA, TFRC, NEU1, PTAFR, SQSTM1, NHERF1, SERPINB13, DRAM2, CD4, GAA, SNX1, GBP1, CLCN7, ATP13A2, HYAL2, STS, RAB34, GIPC1, SLC9A6, ARSB, PI4KB, HGS, IKBKG, CLN5,
AGT, ITGAL, IFI30, EPDR1, DRAM1, CASP2, LDLR, KIF2A, SLC17A5, VEGFA, ABCB1, SRC, MAPK8, TFE3, CD86, TPP1, CDH1, STAMBP, LAMP2, ULBP2, TNFSF12, BNIP3L, PCSK9, EXTL2, TMEM106B,
HIF1A, BCAR1, KRAS, DTX3, PLA2G15, TBC1D15, PSEN1, CTSB, CLDN16, ABCA3, SYK, BCL2L11, GAS6, SPHK1, MYLIP, MTOR, LYST, TGFBR1, IGF2R, KISS1R, BID, KCNH2, VIPAS39, MPL, BACE1,
ELF2, KIF5B, VPS37A, GRN, ADRB2, CTSK, ABCB9, CD209, LAPTM4B, SLC49A4, L1CAM, FLOT1, KCNN4, MYOC, STX5, MT3, PDGFRB, HPSE, UCHL1, TNF, RNF41, VAMP7, CST3, SLC6A3, HEXB,
ARSG, PACS2, BAX, SLC36A1, TFEB, HCK, NMB, SLC12A3, TGFB1, CHM, APOE, ABCA1, CTSF, WNK4, RNF11, GLB1, GZMB, SLC2A1, RAB4A, PPT2, NLRP3, BIRC2, SMPD1, USP8, ITCH,
RILP, KCNJ2, SNCA, RNASET2, HAMP, CASP8, GABARAP, AXL, EHD3, CBL, PAQR8, EGFR, SLC22A4, CD1D, CPAP, MARCHF8, VPS39, CXCR2, CDK2, MINPP1, CTSG, ABL2, SNX3, FCGRT, TMBIM6,
ACVR1B, KCNMA1, NAGLU, GGA2, ARL8A, RABGEF1, ARF6, NPC2, HLA-C, ROBO1, SERPINB4, ARSK, GNLY, GNPTAB, APOL1, MAP1S, TMEM9, EIF2A, HEXA, ERBB2, GALNS, NTRK2, GLA, ARSA, HSPBP1,
TP53, CDK5R1, APP, KIF2C, SERPINF1, ZFYVE9, CD74, SLC17A9, TPD52, EHD4, PDCD6IP, TMEM192, SNX17, PLEKHF1, CDK1, MRC2, F2R, RAB27A, PLD1, NEDD4, IL6ST, NPC1, M6PR, CLN3, F5,
EXTL3, SCPEP1, CAPN1, SPATA18, CASP3, LRRFIP1, SLC40A1, HOXB4, PRNP, SCARB2, S100A8, BTRC, SNAP25, RAB7A, TYK2, NAGA, ABCG2, EPHB1, UBE4B, MCOLN1, NEDD9, SORT1, CAV1, LAMTOR1
